Aebp2
Mus musculus, miEAA, TransmiR Transcription factors precursor

microRNAs (72):
- mmu-mir-101c
- mmu-mir-103-2
- mmu-mir-10b
- mmu-mir-12185
- mmu-mir-12194
- mmu-mir-12197
- mmu-mir-12201
- mmu-mir-124-3
- mmu-mir-1291
- mmu-mir-1306
- mmu-mir-151
- mmu-mir-1843b
- mmu-mir-186
- mmu-mir-193a
- mmu-mir-1946b
- mmu-mir-1967
- mmu-mir-207
- mmu-mir-301a
- mmu-mir-3077
- mmu-mir-3086
- mmu-mir-3093
- mmu-mir-30c-1
- mmu-mir-30e
- mmu-mir-3106
- mmu-mir-340
- mmu-mir-343
- mmu-mir-350
- mmu-mir-3572
- mmu-mir-3618
- mmu-mir-375
- mmu-mir-491
- mmu-mir-5113
- mmu-mir-5120
- mmu-mir-5130
- mmu-mir-5133
- mmu-mir-5615-1
- mmu-mir-5619
- mmu-mir-5620
- mmu-mir-5621
- mmu-mir-5624
- mmu-mir-6546
- mmu-mir-664
- mmu-mir-677
- mmu-mir-688
- mmu-mir-6904
- mmu-mir-6911
- mmu-mir-692-3
- mmu-mir-693
- mmu-mir-6948
- mmu-mir-6973b
- mmu-mir-6975
- mmu-mir-6994
- mmu-mir-7015
- mmu-mir-7017
- mmu-mir-7030
- mmu-mir-7068
- mmu-mir-7071
- mmu-mir-7073
- mmu-mir-7080
- mmu-mir-709
- mmu-mir-7237
- mmu-mir-763
- mmu-mir-7650
- mmu-mir-7651
- mmu-mir-8094
- mmu-mir-8104
- mmu-mir-8107
- mmu-mir-8109
- mmu-mir-873a
- mmu-mir-876
- mmu-mir-9-1
- mmu-mir-9b-1
